Organism: Rattus norvegicus
Source: Gene Ontology annotations
Aspect: cellular component
Evidence codes: IBA biological aspect of ancestor; IDA direct assay; IEA electronic annotation; ISO sequence orthology; NAS non-traceable author statement

Genes annotated directly (8):
- Stxbp5 (syntaxin binding protein 5): located in, IEA
- Pde4a (phosphodiesterase 4A): located in, ISO
- Nmnat2 (nicotinamide nucleotide adenylyltransferase 2): located in, ISO
- Arhgef25 (Rho guanine nucleotide exchange factor 25): is active in, IBA
- Rph3a (rabphilin 3A): located in, IDA PMID:7946335
- Pcyt1a (phosphate cytidylyltransferase 1A, choline): located in, NAS PMID:2166941
- Trio (trio Rho guanine nucleotide exchange factor): is active in, IBA
- Kalrn (kalirin, RhoGEF kinase): is active in, IBA

Further genes annotated to more specific terms (184):
Dnajc6, Ctnnd1, Gng10, C1qa, Cyth2, Coq5, Bin1, Cdh13, Gna13, Atg13, Phb1, Cyth1, Gng7, Ctnna2, Atp2a2, Gna14, Gnaz, Gnat3, Pik3r3, Ryr3, Cdh11, Apoe, Crkl, Cdh12, Atp6v1d,
Vinac1, Coq8a, Cltc, Snap29, Doc2g, Pik3r5, Ap2b1, Syn1, Mcf2l, Ctnna1, Nrbf2l1, Gng3, Cyth3, Cdh17, Atg14, Vwc2, Ryr1, Stxbp1, Sgta, Sarm1, Tiam1, Dgkb, Gna15, Gng13, Jak1,
Emc2, Cdh22, Atr, Nucb1, Myd88, Gngt1, Atp6v1b1, Tgm3, Pik3ca, Ulk1, Cdh18, Syn2, Gng2, Cdh8, Rnf10, Gnb2, Cnksr2, Ctnnb1, Pik3r6, Dchs1, Gnb5, Pik3r4, ENSRNOG00000066938, Gnao1, Arap1,
Gtpbp8, Pik3c3, Akap9, Uvrag, Cdh1, Nptx2, Becn1, Gngt2, Pde10a, Cdh15, Ank2, Gng4, Atp6v1f, Rb1cc1, Gna11, Arsa, Coq7, Ap2s1, Coq4, C1qb, Gtpbp6, Cdh10, Cdh7, Tirap, Apc,
Btbd8, Syn3, Zfyve1, Magi2, Pik3cg, Gnb1, Ppp1r9b, Gnal, Rims1, Gripap1, Ap2m1, Dtna, Jak3, Gng8, Nod2, Dgki, Apc2, Pik3r1, Olfm1, Nrbf2, Scrib, Snap91, Cnr2, Atp6v1c1, Ctbp1,
Ryr2, LOC100363472, Amph, Pik3cd, Gng11, Olfm2, Gnaq, Atp6v1b2, Nbea, Atm, Mycbpap, Snx10, Cdh2, Fgf22, Farp1, Gpr88, Gnai2, Atp6v1e1, Cyth4, Pik3r2, Gnai1, Gnat1, Snx1, Atp6v1g1, Coq2,
Gng5, Cabp1, Plekha4, Gna12, Tenm2, C1qc, Doc2a, Gnb4, Tprg1l, Fbxo2, Mtg2, Atp6v1h, Jak2, Cdh6, Picalm, Gnat2, Atp6v1a, Coq6, Jup, Becn2, Cdh9, Cdh24, Coq3, Gnas, Gnai3,
Gng12, Cdh20, Gnb3, Snap25, Cadps, Pik3cb, Gng14, Atp6v1g2, Doc2b

GO term: extrinsic component of membrane
The component of a membrane consisting of gene products and protein complexes that are loosely bound to one of its surfaces, but not integrated into the hydrophobic region.
Identifier: GO:0019898
Synonyms: extrinsic to membrane; peripheral membrane protein
Parent terms: is a cellular anatomical structure; part of membrane
Child terms with annotated genes: phosphatidylinositol 3-kinase complex (21); extrinsic component of plasma membrane (122); extrinsic component of organelle membrane (45)
